Compound: PD228028
Species: Homo sapiens
Database: Probes & Drugs

Targets (7):
- KMT2A (lysine methyltransferase 2A): biochemical pActivity 4.55
- RORC (RAR related orphan receptor C): biochemical pActivity 5.0
- TDP1 (tyrosyl-DNA phosphodiesterase 1): biochemical pActivity 5.0
- CRHBP (corticotropin releasing hormone binding protein): biochemical pActivity 5.26
- MAPK1 (mitogen-activated protein kinase 1): biochemical pActivity 4.85
- MEN1 (menin 1): biochemical pActivity 4.55
- CRHR2 (corticotropin releasing hormone receptor 2): biochemical pActivity 5.26
